abnormal type I cell of carotid body physiology
Mus musculus, Mouse Genome Informatics, Mammalian Phenotype annotations of single-gene genotypes

any functional anomaly of the round or oval neuroepithelial cells in the carotid body that contact other type I cells or capillaries and are capable of secreting a number of neurotransmitters

Identifier: MP:0020843
Synonyms: abnormal carotid body glomus cell physiology
Parent terms: is a abnormal carotid body physiology; is a abnormal sensory neuron physiology

Genes whose perturbation gives this phenotype (3):
- Epas1 (endothelial PAS domain protein 1): Epas1<tm1.1Mcs>/Epas1<+> PMID:31848220
- Higd1c (HIG1 domain family, member 1C): Higd1c<em2Chaa>/Higd1c<em2Chaa> PMID:36255054
- Sdhd (succinate dehydrogenase complex, subunit D, integral membrane protein): Sdhd<tm1Jlob>/Sdhd<+> PMID:15572694
